# GOBP_T_CELL_MEDIATED_IMMUNITY

Organism: Homo sapiens
Source: MSigDB 2026.2.Hs, GO biological process

T cell mediated immunity

Members (127):
- AGER (advanced glycosylation end-product specific receptor)
- AHR (aryl hydrocarbon receptor)
- AIRE (autoimmune regulator)
- ARG1 (arginase 1)
- ARID5A (AT-rich interaction domain 5A)
- AZGP1 (alpha-2-glycoprotein 1, zinc-binding)
- B2M (beta-2-microglobulin)
- BTLA (B and T lymphocyte associated)
- BTN3A2 (butyrophilin subfamily 3 member A2)
- BTN3A3 (butyrophilin subfamily 3 member A3)
- C4BPA (complement component 4 binding protein alpha)
- CCR2 (C-C motif chemokine receptor 2)
- CD1A (CD1a molecule)
- CD1B (CD1b molecule)
- CD1C (CD1c molecule)
- CD1D (CD1d molecule)
- CD1E (CD1e molecule)
- CD274 (CD274 molecule)
- CD46 (CD46 molecule)
- CD55 (CD55 molecule (Cromer blood group))
- CD7 (CD7 molecule)
- CD70 (CD70 molecule)
- CD80 (CD80 molecule)
- CD81 (CD81 molecule)
- CD8A (CD8 subunit alpha)
- CEACAM1 (CEA cell adhesion molecule 1)
- CLC (Charcot-Leyden crystal galectin)
- CR1 (complement C3b/C4b receptor 1 (Knops blood group))
- CR1L (complement C3b/C4b receptor 1 like)
- CR2 (complement C3d receptor 2)
- CTSC (cathepsin C)
- CTSH (cathepsin H)
- CYRIB (CYFIP related Rac1 interactor B)
- DENND1B (DENN domain containing 1B)
- EMP2 (epithelial membrane protein 2)
- FADD (Fas associated via death domain)
- FBXO38 (F-box protein 38)
- FCGR2B (Fc gamma receptor IIb)
- FOXP3 (forkhead box P3)
- FUT7 (fucosyltransferase 7)
- FZD5 (frizzled class receptor 5)
- GATA3 (GATA binding protein 3)
- GNL1 (G protein nucleolar 1)
- HFE (homeostatic iron regulator)
- HLA-A (major histocompatibility complex, class I, A)
- HLA-B (major histocompatibility complex, class I, B)
- HLA-C (major histocompatibility complex, class I, C)
- HLA-DRA (major histocompatibility complex, class II, DR alpha)
- HLA-DRB1 (major histocompatibility complex, class II, DR beta 1)
- HLA-DRB3 (major histocompatibility complex, class II, DR beta 3)
- HLA-E (major histocompatibility complex, class I, E)
- HLA-F (major histocompatibility complex, class I, F)
- HLA-G (major histocompatibility complex, class I, G)
- HLA-H (major histocompatibility complex, class I, H (pseudogene))
- HMGB1 (high mobility group box 1)
- HSPD1 (heat shock protein family D (Hsp60) member 1)
- IFNA2 (interferon alpha 2)
- IFNB1 (interferon beta 1)
- IL12A (interleukin 12A)
- IL12B (interleukin 12B)
- IL12RB1 (interleukin 12 receptor subunit beta 1)
- IL18 (interleukin 18)
- IL18R1 (interleukin 18 receptor 1)
- IL1B (interleukin 1 beta)
- IL1R1 (interleukin 1 receptor type 1)
- IL23A (interleukin 23 subunit alpha)
- IL23R (interleukin 23 receptor)
- IL4 (interleukin 4)
- IL4I1 (interleukin 4 induced 1)
- IL6 (interleukin 6)
- JAG1 (jagged canonical Notch ligand 1)
- KLHL22 (kelch like family member 22)
- KLRC1 (killer cell lectin like receptor C1)
- KLRD1 (killer cell lectin like receptor D1)
- LAG3 (lymphocyte activating 3)
- LILRB1 (leukocyte immunoglobulin like receptor B1)
- LILRB4 (leukocyte immunoglobulin like receptor B4)
- MALT1 (MALT1 paracaspase)
- MAP3K7 (mitogen-activated protein kinase kinase kinase 7)
- MAPK3 (mitogen-activated protein kinase 3)
- MICA (MHC class I polypeptide-related sequence A)
- MR1 (major histocompatibility complex, class I-related)
- MYO1G (myosin IG)
- NCKAP1L (NCK associated protein 1 like)
- NECTIN2 (nectin cell adhesion molecule 2)
- NFKBIZ (NFKB inhibitor zeta)
- NLRP3 (NLR family pyrin domain containing 3)
- NMU (neuromedin U)
- PDCD1 (programmed cell death 1)
- PRF1 (perforin 1)
- PRKAA1 (protein kinase AMP-activated catalytic subunit alpha 1)
- PRKCZ (protein kinase C zeta)
- PTPRC (protein tyrosine phosphatase receptor type C)
- PVR (PVR cell adhesion molecule)
- RAET1E (retinoic acid early transcript 1E)
- RAET1G (retinoic acid early transcript 1G)
- RAET1L (retinoic acid early transcript 1L)
- RFTN1 (raftlin, lipid raft linker 1)
- RIPK3 (receptor interacting serine/threonine kinase 3)
- RSAD2 (radical S-adenosyl methionine domain containing 2)
- SCART1 (scavenger receptor family member expressed on T cells 1)
- SECTM1 (secreted and transmembrane 1)
- SLAMF1 (signaling lymphocytic activation molecule family member 1)
- SLC22A13 (solute carrier family 22 member 13)
- SMAD7 (SMAD family member 7)
- SNAP23 (synaptosome associated protein 23)
- STX11 (syntaxin 11)
- STX7 (syntaxin 7)
- STXBP2 (syntaxin binding protein 2)
- TBX21 (T-box transcription factor 21)
- TNFRSF14 (TNF receptor superfamily member 14)
- TNFRSF1B (TNF receptor superfamily member 1B)
- TNFSF4 (TNF superfamily member 4)
- TRAF2 (TNF receptor associated factor 2)
- TRAF6 (TNF receptor associated factor 6)
- TRPM4 (transient receptor potential cation channel subfamily M member 4)
- UFL1 (UFM1 specific ligase 1)
- ULBP1 (UL16 binding protein 1)
- ULBP2 (UL16 binding protein 2)
- ULBP3 (UL16 binding protein 3)
- USP5 (ubiquitin specific peptidase 5)
- VAMP8 (vesicle associated membrane protein 8)
- WAS (WASP actin nucleation promoting factor)
- XCL1 (X-C motif chemokine ligand 1)
- YWHAG (tyrosine 3-monooxygenase/tryptophan 5-monooxygenase activation protein gamma)
- ZBTB1 (zinc finger and BTB domain containing 1)
- ZP3 (zona pellucida glycoprotein 3)

Exact source: GO:0002456
